Compound: AKT INHIBITOR VIII
Species: Homo sapiens
Database: DGIdb

Targets (4):
- AKT2 (AKT serine/threonine kinase 2): modulator; GuideToPharmacology
- AKT1 (AKT serine/threonine kinase 1): modulator; DTC, GuideToPharmacology
- AKT3 (AKT serine/threonine kinase 3): modulator; GuideToPharmacology
- ACP1 (acid phosphatase 1): DTC
